vamp8
Homo sapiens, Harmonizome dataset GeneRIF Biological Term Annotations

vesicle-associated membrane protein 8. This gene encodes an integral membrane protein that belongs to the synaptobrevin/vesicle-associated membrane protein subfamily of soluble N-ethylmaleimide-sensitive factor attachment protein receptors (SNAREs). The encoded protein is involved in the fusion of synaptic vesicles with the presynaptic membrane.[provided by RefSeq, Jun 2010] (NCBI Entrez Gene Database, 8673)

Set type: biological term
Association: gene-biological term associations from literature-supported statements describing functions of genes
Measurement: association by literature curation

Genes (11):
- VTI1B (vesicle transport through interaction with t-SNAREs 1B)
- STX7 (syntaxin 7)
- HNRNPUL1 (heterogeneous nuclear ribonucleoprotein U like 1)
- STX8 (syntaxin 8)
- NAPA (NSF attachment protein alpha)
- VAMP8 (vesicle associated membrane protein 8)
- VAMP7 (vesicle associated membrane protein 7)
- CFTR (CF transmembrane conductance regulator)
- VAMP5 (vesicle associated membrane protein 5)
- MIR96 (microRNA 96)
- VAMP3 (vesicle associated membrane protein 3)
